Organism: Caenorhabditis elegans
Source: WormEnrichr library Phenotype AutoRIF
Set type: genes linked to the term through PubMed papers that mention both

Genes (26):
cdc-25.1, mak-2, rme-6, rabx-5, mys-2, spk-1, str-217, mys-1, F46C5.9, utx-1, hpl-2, pmk-3, hpl-1, rpm-1, sep-1, htas-1, ceh-22, ced-3, htz-1, aex-3, hcp-3, lin-12, kvs-1, cpar-1, dpy-23,
C56E6.2

Gene set: cell type morphology variant
